Organism: Rattus norvegicus
Source: Rat Genome Database, Mammalian Phenotype annotations

Genes whose perturbation gives this phenotype (1):
- Ercc6 (ERCC excision repair 6, chromatin remodeling factor): PMID:31644904

Phenotype: abnormal base-excision repair
any anomaly in the process whereby an altered base is removed by a DNA glycosylase enzyme, followed by excision of the resulting sugar phosphate; the small gap left in the DNA helix is filled in by the sequential action of DNA polymerase and DNA ligase
Identifier: MP:0009796
Synonyms: abnormal BER
Parent terms: is a abnormal DNA repair
